GOBP_GOLGI_VESICLE_TRANSPORT
Mus musculus, MSigDB 2026.2.Mm, GO biological process

Golgi vesicle transport

Exact source: GO:0048193

Members (308):
Acbd3, Acsl3, Akt1, Aldh7a1, Amn, Ank1, Ank3, Ankfy1, Ap1ar, Ap1g1, Ap1m1, Ap1m2, Ap2m1, Ap3d1, Ap3m1, Ap3m2, Ap3s1, Ap3s2, Ap4m1, Ap5z1, Arcn1, Arf1, Arf3, Arf4, Arf5,
Arfgap2, Arfgap3, Arfgef2, Arfrp1, Arl1, Arl3, Arl8b, Armh3, Atp2c1, Atp9a, Atp9b, Bbs1, Bbs2, Bcap29, Bcap31, Bet1, Bet1l, Bicd2, Bltp3b, Blzf1, Bnip1, Ccdc22, Ccdc91, Ccdc93, Cd81,
Cemip, Cep19, Chic2, Cideb, Cln3, Cnih4, Cnst, Cog1, Cog2, Cog3, Cog4, Cog5, Cog6, Cog7, Cog8, Commd1, Copa, Copb1, Copb2, Cope, Copg1, Copg2, Copz1, Copz2, Coro7,
Creb3l2, Csk, Cttn, Cul3, Cux1, Cyth3, Dipk2a, Dnm2, Dop1a, Dop1b, Ehd3, Eps15, Ergic1, Ergic2, Ergic3, Erp29, Exoc1, Exoc2, Exoc4, Exoc6, Exoc6b, Exoc8, Gabarapl2, Gak, Gas1,
Gbf1, Gcc2, Gdi1, Gga1, Gga2, Gga3, Gltp, Golga2, Golga4, Golga5, Golga7, Golph3, Golph3l, Golt1a, Golt1b, Gosr1, Gosr2, Htt, Hyou1, Ier3ip1, Igf2r, Insig1, Kdelr1, Kdelr2, Kdelr3,
Kif13a, Kif16b, Kif1c, Klhl12, Klhl20, Krt18, Lamp1, Laptm5, Llgl1, Llgl2, Lman1, Lman1l, Lman2, Lman2l, Lmf1, Lpar1, Lrrk2, Lypla1, Lyplal1, M6pr, Macf1, Mapk15, Mia2, Mia3, Mon2,
Mppe1, Myo18a, Myo1b, Myo5a, Naglu, Nbas, Nbea, Nkd2, Nrbp1, Nsf, Optn, Pdcd6, Pef1, Pgap1, Phaf1, Pitpnb, Pkdcc, Plcb3, Plpp3, Preb, Prepl, Prkci, Prkd1, Psmd14, Rab10,
Rab11a, Rab11fip3, Rab13, Rab14, Rab1a, Rab1b, Rab26, Rab31, Rab33b, Rab34, Rab43, Rab4b, Rab6a, Rab6b, Rab7b, Rab8a, Rabep1, Rabggta, Rabif, Rack1, Rangrf, Rbsn, Rer1, Rint1, Rnf115,
Rnf139, Rp2, Rufy1, Sar1a, Sar1b, Scap, Scfd1, Scyl1, Sec13, Sec16a, Sec16b, Sec22a, Sec22b, Sec22c, Sec23a, Sec23b, Sec24a, Sec24b, Sec24c, Sec24d, Sec31a, Sec31b, Sgsm2, Shisa5, Slc30a6,
Snx1, Snx12, Snx3, Snx8, Sorcs1, Sorl1, Sort1, Spast, Spire1, Spire2, Sptbn1, Steap2, Steep1, Stx17, Stx18, Stx5a, Stx6, Stxbp5, Stxbp5l, Surf4, Sys1, Tbc1d14, Tbc1d20, Tex261, Tfg,
Tg, Tm9sf4, Tmed1, Tmed10, Tmed11, Tmed2, Tmed3, Tmed4, Tmed5, Tmed6, Tmed7, Tmed9, Tmem115, Tmf1, Trappc1, Trappc10, Trappc11, Trappc12, Trappc13, Trappc2, Trappc2l, Trappc3, Trappc3l, Trappc4, Trappc5,
Trappc6a, Trappc6b, Trappc8, Trappc9, Trip11, Use1, Uso1, Uvrag, Vamp2, Vamp3, Vamp4, Vamp5, Vapa, Vapb, Vcp, Vps29, Vps35l, Vps41, Vps51, Vti1a, Vti1b, Wdr44, Whamm, Wipi1, Yif1a,
Yif1b, Yipf4, Yipf5, Yipf6, Yipf7, Ykt6, Ywhae, Zw10
